Organism: Caenorhabditis elegans
Source: Alliance of Genome Resources disease annotations
Evidence codes: IEA electronic annotation

Associated genes (1):
- acn-1 (Inactive angiotensin-converting enzyme-related protein): implicated via orthology, IEA based on Ace (Rno)

Disease: leukostasis
Abnormal intravascular leukocyte aggregation and clumping often seen in leukemia patients. The brain and lungs are the two most commonly affected organs. This acute syndrome requires aggressive cytoreductive modalities including chemotherapy and/or leukophoresis. It is differentiated from LEUKEMIC INFILTRATION which is a neoplastic process where leukemic cells invade organs.
Identifier: DOID:12986
Synonyms: Leukostases; Leukostasis Syndrome; Leukostasis Syndromes
Parent terms: is a leukocyte disease
